Organism: Homo sapiens
Source: Enrichr library DSigDB
Set type: genes related to a drug: targets, kinase assay hits, perturbation signatures and literature links
Resource: http://tanlab.ucdenver.edu/DSigDB/DSigDBv1.0/

Genes (131):
- ABHD5 (abhydrolase domain containing 5, lysophosphatidic acid acyltransferase)
- AIFM1 (apoptosis inducing factor mitochondria associated 1)
- ALB (albumin)
- ALDH1A1 (aldehyde dehydrogenase 1 family member A1)
- ALOX15 (arachidonate 15-lipoxygenase)
- AR (androgen receptor)
- ARC (activity regulated cytoskeleton associated protein)
- ATF3 (activating transcription factor 3)
- ATXN2 (ataxin 2)
- BAG3 (BAG cochaperone 3)
- BIRC3 (baculoviral IAP repeat containing 3)
- CASP3 (caspase 3)
- CASP6 (caspase 6)
- CASP9 (caspase 9)
- CCN1 (cellular communication network factor 1)
- CCNB1 (cyclin B1)
- CD86 (CD86 molecule)
- CDK4 (cyclin dependent kinase 4)
- CFTR (CF transmembrane conductance regulator)
- CHRM4 (cholinergic receptor muscarinic 4)
- CITED2 (Cbp/p300 interacting transactivator with ED-rich tail 2)
- CLU (clusterin)
- COL21A1 (collagen type XXI alpha 1 chain)
- CPEB3 (cytoplasmic polyadenylation element binding protein 3)
- CRYAB (crystallin alpha B)
- CTDSP1 (CTD small phosphatase 1)
- CXCL8 (C-X-C motif chemokine ligand 8)
- CYP19A1 (cytochrome P450 family 19 subfamily A member 1)
- DNAJB1 (DnaJ heat shock protein family (Hsp40) member B1)
- DNAJB4 (DnaJ heat shock protein family (Hsp40) member B4)
- DRD3 (dopamine receptor D3)
- DUSP1 (dual specificity phosphatase 1)
- EPAS1 (endothelial PAS domain protein 1)
- ESR1 (estrogen receptor 1)
- FANCF (FA complementation group F)
- FEN1 (flap structure-specific endonuclease 1)
- FOS (Fos proto-oncogene, AP-1 transcription factor subunit)
- FOSB (FosB proto-oncogene, AP-1 transcription factor subunit)
- GADD45G (growth arrest and DNA damage inducible gamma)
- GEMIN4 (gem nuclear organelle associated protein 4)
- GMNN (geminin DNA replication inhibitor)
- GNA15 (G protein subunit alpha 15)
- GNAI1 (G protein subunit alpha i1)
- GSTM1 (glutathione S-transferase mu 1)
- GSTT1 (glutathione S-transferase theta 1)
- H3C2 (H3 clustered histone 2)
- H3C8 (H3 clustered histone 8)
- HBEGF (heparin binding EGF like growth factor)
- HCRTR1 (hypocretin receptor 1)
- HDAC3 (histone deacetylase 3)
- HMOX1 (heme oxygenase 1)
- HNF4A (hepatocyte nuclear factor 4 alpha)
- HPGD (15-hydroxyprostaglandin dehydrogenase)
- HSP90AA1 (heat shock protein 90 alpha family class A member 1)
- HSPA1A (heat shock protein family A (Hsp70) member 1A)
- HSPA1B (heat shock protein family A (Hsp70) member 1B)
- HSPA1L (heat shock protein family A (Hsp70) member 1 like)
- HSPA6 (heat shock protein family A (Hsp70) member 6)
- HSPB1 (heat shock protein family B (small) member 1)
- HTT (huntingtin)
- IDE (insulin degrading enzyme)
- IDH1 (isocitrate dehydrogenase (NADP(+)) 1)
- IFNG (interferon gamma)
- IGF1 (insulin like growth factor 1)
- IL13 (interleukin 13)
- IL1B (interleukin 1 beta)
- IL5 (interleukin 5)
- IL6 (interleukin 6)
- JUN (Jun proto-oncogene, AP-1 transcription factor subunit)
- KANSL1L (KAT8 regulatory NSL complex subunit 1 like)
- KLF4 (KLF transcription factor 4)
- MAFB (MAF bZIP transcription factor B)
- MAPK1 (mitogen-activated protein kinase 1)
- MAPK14 (mitogen-activated protein kinase 14)
- MAPK3 (mitogen-activated protein kinase 3)
- MAPK8 (mitogen-activated protein kinase 8)
- MAPK9 (mitogen-activated protein kinase 9)
- MC4R (melanocortin 4 receptor)
- MDM2 (MDM2 proto-oncogene)
- MDM4 (MDM4 regulator of p53)
- MED18 (mediator complex subunit 18)
- MITF (melanocyte inducing transcription factor)
- MRGPRX1 (MAS related GPR family member X1)
- MTR (5-methyltetrahydrofolate-homocysteine methyltransferase)
- MXD1 (MAX dimerization protein 1)
- NFE2L2 (NFE2 like bZIP transcription factor 2)
- NGF (nerve growth factor)
- NLRP3 (NLR family pyrin domain containing 3)
- NOD2 (nucleotide binding oligomerization domain containing 2)
- NPAT (nuclear protein, coactivator of histone transcription)
- NR1H4 (nuclear receptor subfamily 1 group H member 4)
- NR2E3 (nuclear receptor subfamily 2 group E member 3)
- NR4A1 (nuclear receptor subfamily 4 group A member 1)
- NR4A2 (nuclear receptor subfamily 4 group A member 2)
- NTRK1 (neurotrophic receptor tyrosine kinase 1)
- NTSR1 (neurotensin receptor 1)
- OXTR (oxytocin receptor)
- PADI4 (peptidyl arginine deiminase 4)
- PAX8 (paired box 8)
- PGF (placental growth factor)
- PHF20L1 (PHD finger protein 20 like 1)
- PLCG1 (phospholipase C gamma 1)
- PLIN5 (perilipin 5)
- PLK1 (polo like kinase 1)
- PLK2 (polo like kinase 2)
- PPARD (peroxisome proliferator activated receptor delta)
- PPARG (peroxisome proliferator activated receptor gamma)
- PRMT1 (protein arginine methyltransferase 1)
- PTGER2 (prostaglandin E receptor 2)
- PTK2 (protein tyrosine kinase 2)
- RGS12 (regulator of G protein signaling 12)
- RIPK2 (receptor interacting serine/threonine kinase 2)
- RRAD (RRAD, Ras related glycolysis inhibitor and calcium channel regulator)
- RXRA (retinoid X receptor alpha)
- SERPINE1 (serpin family E member 1)
- SERPINH1 (serpin family H member 1)
- SMAD3 (SMAD family member 3)
- TAAR1 (trace amine associated receptor 1)
- TDP1 (tyrosyl-DNA phosphodiesterase 1)
- TLR9 (toll like receptor 9)
- TMOD2 (tropomodulin 2)
- TNF (tumor necrosis factor)
- TNFRSF10B (TNF receptor superfamily member 10b)
- TNNC1 (troponin C1, slow skeletal and cardiac type)
- TNNI3 (troponin I3, cardiac type)
- TNNT2 (troponin T2, cardiac type)
- TOP2A (DNA topoisomerase II alpha)
- TP53 (tumor protein p53)
- UPP1 (uridine phosphorylase 1)
- VDR (vitamin D receptor)
- XIAP (X-linked inhibitor of apoptosis)

Gene set: thimerosal CTD 00006868
